Pathway: Oxomemazine H1-Antihistamine Action
Species: Homo sapiens
Database: PathWhiz, Enrichment Map gene sets
Identifier: PW060682

Genes (8):
GNB1 PLCB1 GNG2 PRKCB NFKB1 GNAQ ITPR1 HRH1
